# dermis

Organism: Danio rerio
Source: FishEnrichr library Phenotype GeneRIF Predicted zscore
Set type: genes predicted for the term from their co-expression with genes already linked to it

Genes (105):
adgrg6, akap12b, alcamb, and1, and2, apela, arf1, arf5, asb11, bmp2b, bms1, ccnd1, cdkn1ca, cdx4, cers2b, crabp2b, ctcf, cyp26a1, ddx27, ddx39ab, disp1, dkc1, dld, dpy30, dvl2,
elavl1a, esco2, etv4, etv5b, ezh2, fbl, fbn3, fgf8a, fgfr1a, foxi1, frem1b, fzd7a, fzd7b, gar1, gli2a, gli2b, gpc4, greb1, gspt1l, hcfc1a, hdac1, her7, her8a, hes1, hes3,
hes6, hmcn2, hspb1, id1, igf2bp1, itga8, lama1, lamb1a, lft1, med27, meox1, metap2b, mmp11a, msgn1, myf5, ncaph, nog1, nop10, nucleolin, olig4, plod1a, pou5f3, prdm5, prickle1b, prps1a,
racgap1, rarab, rbmx, ror2, ruvbl2, ryk, sae1, sall4, selenoh, sfrp1a, slc43a1a, smarca4a, smo, snai1a, snai1b, snu13b, snw1, sox3, sox5, ssrp1a, tbx16, tdgf1, tp53, vangl2, vap,
vox, vrtn, wnt3a, wnt5b, yap1
